# Lung_Fu07_18genes

Organism: Homo sapiens
Source: GeneSigDB
Tissue: Lung
Study organism: Human
Platform: Custom cDNA Array
Source paper: PMID 17935676, Table41

Table 4. Genes regulated more than 2 folds by emodin treatment for 12 hours in NCI-H446 cells Fold changes are shown by comparing mRNA expression levels of emodin-treated NCI-H446 cells with that of the control cells on microarray.

Genes (17):
B2M, BTN3A2, CAV1, CBX3, CSF1R, HBG2, HDAC1, HNRNPDL, LAMP1, MT3, NME6, PAFAH1B1, PFKP, RPS19, SELE, SPTAN1, TBXA2R
